pathogen resistance increased WBPhenotype:0001014
Caenorhabditis elegans, WormEnrichr library Phenotypes WormBase 2018

Set type: genes associated with a phenotype

Genes (86):
- let-7 (ncRNA)
- C16D2.1 (Skp1-related protein)
- Y47G6A.15 (DUF148 domain-containing protein)
- rle-1 (Regulation of longevity by E3 ubiquitin-protein ligase)
- osm-11 (Notch ligand osm-11)
- daf-2 (Insulin-like receptor subunit beta;Protein kinase domain-containing protein;receptor protein-tyrosine kinase)
- bus-10 (uncharacterized protein)
- nmur-1 (G-protein coupled receptors family 1 profile domain-containing protein)
- rps-15A (Ribosomal Protein, Small subunit)
- ptr-15 (SSD domain-containing protein)
- rps-7 (Small ribosomal subunit protein eS7)
- bus-6 (Phosphatidylinositol-4,5-bisphosphate 4-phosphatase)
- ced-3 (Cell death protein 3 subunit p17)
- hsf-1 (Heat shock transcription factor hsf-1)
- str-182 (Seven TM Receptor)
- arr-1 (Beta-arrestin arr-1)
- rps-17 (Small ribosomal subunit protein eS17)
- rps-2 (Small ribosomal subunit protein uS5)
- bus-4 (N-acetylgalactosaminide beta-1,3-galactosyltransferase)
- glp-4 (Valine--tRNA ligase)
- hif-1 (Hypoxia-inducible factor 1;PAS domain-containing protein)
- bus-17 (Hexosyltransferase)
- bus-16
- rps-5 (Small ribosomal subunit protein uS7)
- bus-15
- npr-9 (Galanin-like G-protein coupled receptor npr-9)
- ins-17 (Insulin-like peptide 17)
- bus-5 (dTDP-D-glucose 4,6-dehydratase)
- rps-15 (Small ribosomal subunit protein uS19)
- frpr-10 (G-protein coupled receptors family 1 profile domain-containing protein)
- rps-19 (Small ribosomal subunit protein eS19)
- bus-1 (Acyltransferase)
- atp-2 (ATP synthase subunit beta, mitochondrial)
- rps-9 (Small ribosomal subunit protein uS4)
- jnk-1 (Stress-activated protein kinase jnk-1)
- bus-12 (uncharacterized protein)
- rps-18 (Small ribosomal subunit protein uS13)
- abl-1 (F-actin binding domain-containing protein;Tyrosine-protein kinase;Tyrosine-protein kinase abl-1)
- nasp-1 (Protein NASP homolog 1)
- rps-23 (Small ribosomal subunit protein uS12)
- rps-16 (Small ribosomal subunit protein uS9)
- T07A9.14 (Small ribosomal subunit protein eS24)
- aqp-1 (Aquaporin)
- rps-8 (Small ribosomal subunit protein eS8)
- atfs-1 (Stress activated transcription factor atfs-1)
- rps-24 (Small ribosomal subunit protein eS24)
- F54F7.8 (Ovule protein)
- srf-3 (UDP-galactose/UDP-N-acetylglucosamine transporter srf-3)
- spg-7 (AFG3-like protein spg-7)
- glc-1 (Glutamate-gated chloride channel alpha)
- octr-1 (G-protein coupled receptors family 1 profile domain-containing protein)
- egl-9 (Hypoxia-inducible factor prolyl hydroxylase)
- unc-64 (Syntaxin-1A homolog)
- bus-18 (Lysophosphatidylinositol acyltransferase 10)
- npr-8 (G-protein coupled receptors family 1 profile domain-containing protein;putative G-protein coupled receptor npr-8)
- vhp-1 (Tyrosine-protein phosphatase vhp-1;protein-tyrosine-phosphatase)
- ain-1 (ALG-1 INteracting protein)
- bus-8
- rps-26 (Small ribosomal subunit protein eS26)
- akt-2 (Serine/threonine-protein kinase akt-2)
- ins-7 (Insulin-like peptide 7;putative insulin-like peptide beta-type 4)
- rps-3A (Small ribosomal subunit protein eS1)
- bus-3
- rps-21 (Small ribosomal subunit protein eS21)
- wdr-23 (DDB1- and CUL4-associated factor 11 homolog)
- F54F7.14 (Uncharacterized protein)
- rps-14 (Small ribosomal subunit protein uS11)
- bus-2 (Hexosyltransferase)
- dpy-9 (Nematode cuticle collagen N-terminal domain-containing protein)
- gsk-3 (Glycogen synthase kinase-3)
- C05G5.7 (uncharacterized protein)
- rps-27 (Small ribosomal subunit protein eS27)
- xtr-1 (MX region of TRA-2 Related)
- rps-29 (Small ribosomal subunit protein uS14)
- mes-1 (Protein mes-1)
- T01C3.11 (Spore coat protein;uncharacterized protein)
- jun-1 (BZIP domain-containing protein;Transcription factor jun-1)
- rps-11 (Small ribosomal subunit protein uS17)
- nol-6 (Nucleolar protein 6)
- akt-1 (Serine/threonine-protein kinase akt-1)
- rps-13 (Small ribosomal subunit protein uS15)
- bus-8A (Ovule protein)
- rps-10 (Plectin/eS10 N-terminal domain-containing protein)
- gly-14 (Alpha-1,3-mannosyl-glycoprotein 2-beta-N-acetylglucosaminyltransferase)
- cdc-25.1 (M-phase inducer phosphatase cdc-25.1)
- glp-1 (glp-1/Notch intracellular domain)
